Organism: Homo sapiens
Source: Harmonizome dataset GeneRIF Biological Term Annotations
Set type: biological term
Association: gene-biological term associations from literature-supported statements describing functions of genes
Measurement: association by literature curation

Genes (45):
- UGT3A1 (UDP glycosyltransferase family 3 member A1)
- GOLGB1 (golgin B1)
- FKTN (fukutin)
- SLC2A2 (solute carrier family 2 member 2)
- AICDA (activation induced cytidine deaminase)
- SLC2A1 (solute carrier family 2 member 1)
- SLC2A11 (solute carrier family 2 member 11)
- C1GALT1 (core 1 synthase, glycoprotein-N-acetylgalactosamine 3-beta-galactosyltransferase 1)
- ACKR1 (atypical chemokine receptor 1 (Duffy blood group))
- POLL (DNA polymerase lambda)
- GAA (alpha glucosidase)
- PTX3 (pentraxin 3)
- TFPI (tissue factor pathway inhibitor)
- TKT (transketolase)
- MCFD2 (multiple coagulation factor deficiency 2, ER cargo receptor complex subunit)
- MUC1 (mucin 1, cell surface associated)
- IDE (insulin degrading enzyme)
- TNF (tumor necrosis factor)
- ACP5 (acid phosphatase 5, tartrate resistant)
- OGT (O-linked N-acetylglucosamine (GlcNAc) transferase)
- SLC5A4 (solute carrier family 5 member 4)
- ADIPOQ (adiponectin, C1Q and collagen domain containing)
- LMAN1L (lectin, mannose binding 1 like)
- SLC5A1 (solute carrier family 5 member 1)
- TKTL1 (transketolase like 1)
- EIF2AK2 (eukaryotic translation initiation factor 2 alpha kinase 2)
- GALNT1 (polypeptide N-acetylgalactosaminyltransferase 1)
- SERPINE1 (serpin family E member 1)
- PKD1 (polycystin 1, transient receptor potential channel interacting)
- FN1 (fibronectin 1)
- CAV1 (caveolin 1)
- GCKR (glucokinase regulator)
- CD1D (CD1d molecule)
- DAG1 (dystroglycan 1)
- NUDT5 (nudix hydrolase 5)
- HBA1 (hemoglobin subunit alpha 1)
- MRC1 (mannose receptor C-type 1)
- ADAMTS13 (ADAM metallopeptidase with thrombospondin type 1 motif 13)
- SLC2A12 (solute carrier family 2 member 12)
- MUC5AC (mucin 5AC, oligomeric mucus/gel-forming)
- SLC2A5 (solute carrier family 2 member 5)
- TLR4 (toll like receptor 4)
- DRD2 (dopamine receptor D2)
- PPARG (peroxisome proliferator activated receptor gamma)
- OGA (O-GlcNAcase)

Set: sugar
